# hormone biosynthetic process

Organism: Homo sapiens
Source: Harmonizome dataset GO Biological Process Annotations 2025
Set type: biological process
Association: gene-biological process associations from curated gene annotations
Measurement: association by literature curation

The chemical reactions and pathways resulting in the formation of any hormone, naturally occurring substances secreted by specialized cells that affects the metabolism or behavior of other cells possessing functional receptors for the hormone. (Gene Ontology, GO_0042446)

Genes (27):
- AANAT (aralkylamine N-acetyltransferase)
- AKR1B1 (aldo-keto reductase family 1 member B)
- AKR1B15 (aldo-keto reductase family 1 member B15)
- ASMT (acetylserotonin O-methyltransferase)
- CHST8 (carbohydrate sulfotransferase 8)
- CHST9 (carbohydrate sulfotransferase 9)
- CYP11A1 (cytochrome P450 family 11 subfamily A member 1)
- CYP11B1 (cytochrome P450 family 11 subfamily B member 1)
- CYP11B2 (cytochrome P450 family 11 subfamily B member 2)
- CYP17A1 (cytochrome P450 family 17 subfamily A member 1)
- CYP19A1 (cytochrome P450 family 19 subfamily A member 1)
- CYP21A2 (cytochrome P450 family 21 subfamily A member 2)
- FDX1 (ferredoxin 1)
- HSD17B1 (hydroxysteroid 17-beta dehydrogenase 1)
- HSD17B11 (hydroxysteroid 17-beta dehydrogenase 11)
- HSD17B2 (hydroxysteroid 17-beta dehydrogenase 2)
- HSD17B3 (hydroxysteroid 17-beta dehydrogenase 3)
- HSD17B6 (hydroxysteroid 17-beta dehydrogenase 6)
- HSD17B7 (hydroxysteroid 17-beta dehydrogenase 7)
- HSD17B8 (hydroxysteroid 17-beta dehydrogenase 8)
- HSD3B1 (hydroxy-delta-5-steroid dehydrogenase, 3 beta- and steroid delta-isomerase 1)
- HSD3B2 (hydroxy-delta-5-steroid dehydrogenase, 3 beta- and steroid delta-isomerase 2)
- MBD4 (methyl-CpG binding domain 4, DNA glycosylase)
- SRD5A1 (steroid 5 alpha-reductase 1)
- SRD5A2 (steroid 5 alpha-reductase 2)
- SRD5A3 (steroid 5 alpha-reductase 3)
- TSPO (translocator protein)

Link: http://amigo.geneontology.org/amigo/term/GO:0042446
